Organism: Mus musculus
Source: PathWhiz, Enrichment Map gene sets
Note: members projected from human orthologs

Genes (2):
- Cbs (cystathionine beta-synthase)
- Cth (cystathionine gamma lyase)

Pathway: gamma-Cystathionase Deficiency (CTH)
Identifier: PW000490
